Organism: Homo sapiens
Source: Probes & Drugs

Targets (12):
- ALDH1A1 (aldehyde dehydrogenase 1 family member A1): biochemical pActivity 4.5
- FTL (ferritin light chain): biochemical pActivity 5.0
- TSHR (thyroid stimulating hormone receptor): biochemical pActivity 4.6
- ATM (ATM serine/threonine kinase): biochemical pActivity 4.4
- MAPT (microtubule associated protein tau): biochemical pActivity 5.0
- HTT (huntingtin): biochemical pActivity 4.45
- HSD17B10 (hydroxysteroid 17-beta dehydrogenase 10): biochemical pActivity 4.65
- HPGD (15-hydroxyprostaglandin dehydrogenase): biochemical pActivity 4.65
- KDM4E (lysine demethylase 4E): biochemical pActivity 4.65
- NPSR1 (neuropeptide S receptor 1): biochemical pActivity 4.9
- ALOX12 (arachidonate 12-lipoxygenase, 12S type): biochemical pActivity 6.05
- RORC (RAR related orphan receptor C): biochemical pActivity 4.6

Compound: N-(adamantan-1-yl)-2-hydroxybenzamide
